Organism: Homo sapiens
Source: Harmonizome dataset CCLE Cell Line Gene Expression Profiles
Set type: cell line
Association: gene-cell line associations by differential expression of gene across cell lines
Measurement: gene expression by microarray

High expression (188):
RAB42, DGCR5, GAL3ST1, ADAMTSL3, EGLN3, JCAD, LOC286059, BHMT, MC4R, TMEM196, C1QL1, LINC00862, PTHLH, C5orf46, CCBE1, FPR3, APOL1, PTER, SYT13, MIOX, RSU1, PDIA3, TSPAN2, IL6, NMB,
LINC01554, MICAL3, EGOT, RBCK1, WFDC6, PVR, CASP14, MAP7D2, SLC15A4, LIF, PFKFB3, KRT76, GPN1, FGB, COXFA4L2, SPINK13, MYH8, SLN, KCTD11, SYNPO, TNFAIP6, KRT222, ARRDC3, LGI4, SIRPA,
WNT10B, PFKP, CA12, SLCO2B1, PDZD2, SLC28A1, GUCA1C, UGT3A1, LOC100505985, SNORA61, KRT25, CELSR1, CASK, ANO4, SLC2A1, TRIM55, MATN3, TPM1, ABCA1, SPOCK1, FIBCD1, UGT2A3, KMO, DNAJB13, PLOD2,
SEC14L2, BIVM, SIRPG, RPN2, LOC100507487, NCKAP5, NSFL1C, CORO1C, BTG1, SYTL2, PLCB4, MTCP1, IRS2, EDN2, ABHD12, ANXA4, ANXA2P3, LOC100506498, SIRPB1, HSPA12A, TMEM9, LEPROT, KRABD3, MYADM, FCAMR,
RAD21L1, P4HA3, HTRA4, RRAD, SPRYD7, PRKY, PCSK5, KLHDC7A, B3GNT4, PPP1R3B, RHOB, SLC24A2, SPART, LINC02877, LINC01588, RARRES2, NFKBIZ, SERPINB7, TPST2, FPR1, BRD9, PKM, SMR3A, CXCL1, JAK1,
HM13, CCDC91, TGFA, JAG1, DTD1, RHBDF2, HSPB8, TDRD1, HNF1B, RTN4RL2, ST20-AS1, POGLUT2, MMP27, DKFZP434J0226, APMAP, HPCAL1, GGTLC1, ADGRG2, SEC23B, TMEM92, IL4I1, FRMD1, RNASET2, LOC100126784, SEMA5B,
LATS2, ENPEP, VEGFA, KRTAP7-1, OR12D3, SEMA4B, CFAP47, TSHZ2, PLPPR5, PXDNL, DCAF12L1, JPT2, FGG, PAX2, CHST3, LINC02901, SEC61G, GPR62, PSMF1, STOML1, NAA20, DERA, TASP1, AKR1B1, DISP2,
POFUT1, FABP6, PROCR, IKBIP, SLCO4C1, SLC2A2, SDSL, LOC100422737, MBL2, MYH13, FMO1, SPAG4, PSORS1C3

Low expression (204):
REEP2, KAZALD1, CHCHD10, SDR39U1, ZBTB16, MRPL2, LRFN1, XPO7, NKX2-1-AS1, CD7, NRDE2, RAD21, DIO3OS, CHRAC1, CD69, SLC26A11, CRCT1, OR7A10, C9orf43, TCFL5, ZNF839, SLC25A33, CNBP, ADGRL4, LOC100506016,
MED26, GPANK1, CKMT2, PF4V1, MARCHF10, AP1AR, ZNF16, DPPA5, ZNF142, RGS10, TBCC, LOC100505478, RPS20, GRIA1, E2F5, GTF2H4, CDH5, UBALD2, C2orf80, GABRA2, POLR1C, ZNF295-AS1, ORC2, AFG1L, KIF2B,
MMUT, TMED1, GRP, KLHDC3, MFF, PRRG3, LRRC58, PRRC2A, JMY, CCDC28A, NFKBIL1, BAG2, DPP7, NEFH, INO80D, CFAP54, SPOCK2, GTPBP8, ZNF598, NDUFS3, CCDC25, DANCR, PPA2, GPI, RNF139,
APCDD1, FNTA, ZMYND19, GNL1, FRAT2, PTGR3, EXOSC4, EIF3E, GCDH, ATP6V1A, LDHD, EIF3H, MIGA2, ZNF837, OSGEPL1, KIAA0586, RPL37A, MATN4, KLHL24, TOMM6, ZNF527, METTL21C, RTRAF, RAD9B, RABGGTA,
IP6K1, C6orf136, DGAT1, RFX4, CFAP418, BAG6, CABP1, AAMP, ZNF696, BSPRY, SURF6, STK26, LOC643201, MAF1, TRAPPC6B, FBXO34, JARID2-AS1, LIPE, CSF3, MAX, WIPI2, ANKS1A, CCDC12, XGY2, INGX,
PRRX2, CEP76, METRN, HMGA1, HS6ST3, FZD9, CKB, SLC45A4, WDR6, ORMDL1, AHSA1, OXNAD1, ZNF554, TBC1D15, C19orf73, TMEM33, TESK2, MOS, LYPD4, FOXL2, MRPL34, PSMG2, FAM110D, UCKL1, SAMD12,
LOC100132356, HSD3B1, SMIM19, ATP10A, FLJ38379, GAS2, ADRB1, H1-10, GBX2, SNORC, C1orf216, MYLK-AS1, BRSK2, CLEC4M, ISM2, BMP15, PNOC, MEOX1, OARD1, TIMM9, JAGN1, UBXN1, TJAP1, HECA, ERCC6L2-AS1,
GFUS, MAP2K7, INHA, ASB12, PCDHB18P, ZFTRAF1, ATG2A, MLLT1, CDC5L, VPS28, ZNF451, RDH11, NIF3L1, FANCE, KRT20, FKBPL, CCDC141, CRH, TIMM8B, RIDA, IFNA16, SCNN1A, HADH, BCKDHB, NKAPL,
DNAAF2, ZC3H3, HDAC2, MYL7

Gene list: OSRC2
A immortal human kidney-derived cell line cell that has the characteristics: Renal tumor cell from a Japanese. Transplantable to nude mice. (Cell Line Ontology, CLO_0050889)
